Organism: Homo sapiens
Source: Harmonizome dataset GO Molecular Function Annotations 2025
Set type: molecular function
Association: gene-molecular function associations from curated gene annotations
Measurement: association by literature curation

Genes (28):
POLRMT, POLR3C, PRIMPOL, POLR2J, POLR2C, POLR2E, POLR2F, POLR1H, MED21, POLR2K, POLR2L, POLR2J2, MED20, POLR2J3, POLR2B, POLR3A, POLR2H, POLR3G, POLR3H, CRCP, POLR2I, PRIM1, POLR3B, POLR1D, POLR2A,
POLR3F, POLR1A, POLR1B

Set: DNA-directed RNA polymerase activity
Catalysis of the reaction: nucleoside triphosphate + RNA(n) = diphosphate + RNA(n+1). Utilizes a DNA template, i.e. the catalysis of DNA-template-directed extension of the 3'-end of an RNA strand by one nucleotide at a time. Can initiate a chain 'de novo'. (Gene Ontology, GO_0003899)
Link: http://amigo.geneontology.org/amigo/term/GO:0003899
